Organism: Homo sapiens
Source: ChEA3 tissue library, circulatory
Content: genes co-expressed with the factor in samples of this tissue

Co-expressed genes (300):
AC024560.3 SHPRH AC008072.1 CAPS2 RGSL1 SMG1 MAK C4BPB VNN3P RP11-9J18.1 STK33 ZNF445 TIGD1 KMT2C RP11-203I2.2 UNC80 HIPK3 CECR7 CCDC125 FNTA ZNF638 AKR1B15 IGFL4 VPS13D EFCAB13
CFLAR OLA1P3 FAM135A CCDC83 DYNAP EFCAB5 CTD-2554C21.2 ERVW-1 SPEF2 ZNF37A B4GALNT2 FGF13 ASB14 RP11-453N18.1 ASB4 RP11-484L7.2 KIAA0825 BAZ2B TTC34 BMS1P1 CYB5R4 ANKLE1 ASH1L MPPED2 ZNF814
ZNF91 GOLGA2P5 ACSM2A DPY19L2P2 SYNE2 POLR2J2 CCDC148 WNK1 GOLGA2P11 ARHGAP5 MKLN1 ZNF233 UTS2B ZNF154 ZNF670-ZNF695 NR2C2 RPL5P13 KANSL1L CCDC30 GALR1 NXNL2 LHFPL5 ZNF44 ZNF562 ZNF529
RP11-124L9.2 PLCL2 DELEC1 FAM47E CTD-2311M21.2 HMBOX1 RP11-308D16.2 KIAA2012 LINC02898 AGO3 MYORG CYB5R5 ZNF141 APOL4 UBN2 ZNF587B STARD9 SULT1C5P TMC2 TRAPPC3L USF3 LPP WASH5P ADH4 KALRN
KCNB1 ADGB NFX1 SPATA6L CBLB AL023806.1 NPIPB5 TPH2 CPLANE1 SERPINA10 DMTF1 MCF2L SMG1P3 N4BP2L2 TMEM14EP GADL1 ZNF347 SMAD2 REV3L EPPIN LRCH3 MTRFR ZBTB44 NUFIP2 SLC6A20
ARL17A NIPBL POLR1HASP COA1 ACOT11 ARID2 PRDM5 CEP350 NPAP1 RP3-449O17.1 DGKH TAS2R64P CARINH ZNF480 RNPC3 PDE7A RP11-646I6.3 GARNL3 ZNF280D DST AL590762.10 ATAD2B MUC20 CLOCK WHAMMP2
AACSP1 MBD5 MLH3 MYSM1 JAK2 RP5-1063M23.3 CHRNA2 SNX13 ALMS1 USP37 STRN SPDYE5 ZBTB37 AQP7 CERS6 LASP1NB NPIPB9 USP34 ZNF441 KMT2A SLC25A27 PROX1 CFL1P1 ARID1B CHD9
FAM135B RAB3IP POU5F2 CRYBG3 PCM1 ZNF776 CLMN SEMA6A OXNAD1 ZNF586 ZNF808 CFAP69 AKAP13 NPIPB4 TEX9 AAK1 NUDT16L2P UBR3 OR11A1 CHP2 ACSBG1 RPAP2 RP11-2H8.4 LINC00680 MPV17L
HELB CCDC171 SMG1P1 DYRK1A RP11-22B10.3 KCNJ13 RDH16 SCAF11 PPM1L CCDC122 GLB1L3 DDHD1 CLN5 RP11-274B21.1 BRWD1 ARHGAP26 ZNF429 PIK3CA PPP5D1P NOPCHAP1 RBM33 PHIP LRIG2 RP11-455G16.1 DNHD1
CCDC146 TMEM229B ATP10B FAM181B ZNF471 MARK3 TAC4 MLLT10 ANKRD20A19P PHF3 RNF115 MED13L MLYCD ZNF780B KATNAL2 C8orf34 NHLRC2 TLL2 WTIP ZNF549 PCCA CRLF3 DLG2 ZNF37BP ZBTB16
LONRF2 SPATA6 FAR2P2 ZNF106 BMS1P17 ATXN7 ELF2 MTND4LP9 HLA-DPB2 HLA-L SHC4 DGKG ASPA AP3B2 LRRTM2 KLF8 PCDHA4 ZNF546 TSHZ2 PGBD2 RP11-124L9.1 AL136097.1 RP1-37M3.8 ZNF160 PHC3
MYO9A PFN1P2 CCDC160 SZT2 CYP46A1 CEP95 TAOK1 SORCS1 TRPM7 REDIC1 CCDC144BP USP45 TUT4 ZNF791 QKI RP11-701H24.9 KLRD1 CSPG4P12 ZNF510 INO80D PCNX1 TET2 ZNF431 ZNF235 ARHGEF9

Transcription factor: ZNF782 (zinc finger protein 782)
